Organism: Mus musculus
Source: miEAA, NPInter mature

microRNAs (6):
mmu-miR-409-3p, mmu-miR-882, mmu-miR-3473a, mmu-miR-185-5p, mmu-miR-7003-5p, mmu-miR-323-3p

microRNA set: St6gal1
